# MyD88-independent toll-like receptor signaling pathway

Organism: Homo sapiens
Source: miEAA, miRPathDB GO Biological process mature

microRNAs (14):
hsa-miR-130a-3p, hsa-miR-130b-3p, hsa-miR-146a-5p, hsa-miR-155-5p, hsa-miR-200b-3p, hsa-miR-200c-3p, hsa-miR-21-5p, hsa-miR-301a-3p, hsa-miR-301b-3p, hsa-miR-3666, hsa-miR-4295, hsa-miR-452-5p, hsa-miR-454-3p, hsa-miR-653-5p
